Gene set: Noonan syndrome PTPN11
Species: Homo sapiens
Database: Enrichr library Rare Diseases GeneRIF ARCHS4 Predictions
Set type: genes associated with a disease
Resource: https://www.ncbi.nlm.nih.gov/gene/about-generif

Genes (200):
MYO9B RCOR1 OGFRL1 USP12 UGGT1 GNA13 ATP13A3 USP24 LASP1 CLTC DHX38 PPP1R9B CMTR1 BPNT2 ATXN2L WDR26 ATXN1L SRRM2 MPRIP HNRNPUL1 STK40 HNRNPU RAB35 DDX42 KDM2A
ZNF592 MED13L UBP1 UHMK1 RAD23B ETF1 ZDHHC5 MYH9 PCNX1 UPF1 CHD4 TGOLN2 BLTP2 KPNB1 CAPRIN1 PTPRJ OXSR1 PLEKHM2 ARHGAP35 TBC1D2B TPM4 UBR4 ADIPOR2 MAFG EIF4G1
WNK1 TASOR2 TRIM25 ARHGEF2 SKI MGAT5 FUBP3 ANO6 PURB ADAR ESYT2 DYNC1H1 NFE2L1 TCF20 GSK3B PPTC7 PAK2 ACTR2 GATAD2A UBE3C CDC42BPB ISY1-RAB43 NACC1 AHCTF1 DENND5A
USP32 TATDN2 BACH1 NOTCH2 HTT ZFP91 SUPT6H BAG6 DIAPH1 IQGAP1 LAMP1 PACSIN2 ILRUN PATL1 SP1 N4BP1 ABCC1 FOSL2 LRRC59 TM9SF3 B4GALT5 NUFIP2 RIC1 TRIP12 PANK3
PPP1R18 OSBP MAPKAPK2 JOSD1 ACIN1 HDGF IPO7 MAPK1 SEC61A1 EIF4B STRN PBX2 TMEM127 TFE3 U2AF2 HUWE1 CHMP4B STK24 CPSF7 EHBP1L1 MTPN HIRA AHNAK RNF169 FLNA
KDM3B CDC50A KHNYN TRAPPC10 FAM168B RAPGEF1 MCL1 AKT1 WDR82 LMNB1 KDM5C ERBIN PKM PRPF8 ANKRD52 ATXN7L3 ARHGEF11 PICALM PTBP3 DDX17 GPR107 CANX KHSRP HIVEP2 NUP98
AP2B1 PPP3R1 SEC16A SLK AFF4 NUP153 APH1A OSBPL8 PIP5K1A TMEM63B ARCN1 SMCR8 SLC6A6 KLF13 HDLBP SMG5 ZDHHC20 UBE2E1 TLN1 ATP11B UBQLN1 SEPTIN9 MED13 SZRD1 TRRAP
NOP9 TAOK2 FLII GCN1 PRRC2A GLYR1 CNOT1 GANAB BAZ2A IGF2R HNRNPL HNRNPUL2 MAPKAP1 XPOT ELF4 RALGAPB TNIP1 MSN AGFG1 ARFGEF2 GNB1 FAM120A NDST1 POLR2A WDR1
